RGM1 (Rgm1p)
Saccharomyces cerevisiae, TFLink, small- and large-scale evidence

Targets (490):
RIM15, YPC1, SFK1, RPS21B, RFS1, DUR1, KDX1, GCD1, TOS6, INP54, SDH2, STL1, WSC3, BUD5, MSL5, NUT2, SGS1, RGM1, YPS3, PRT1, ARE1, ARP9, NDE1, STF2, AFR1,
UTP15, DAD2, MSH4, YPT32, MEF1, SDS24, VHR2, PAU5, PDC6, SOD1, AAD3, CDC34, FMP16, VPS13, AKR2, GPD1, AEP1, MSC1, BAT2, STM1, COS5, SRP21, CSI2, TOM1, TRM44,
COG4, YPS1, CWC23, CUE4, AUS1, TSL1, THO2, ARO9, NST1, HSP12, USV1, LSP1, MCR1, FAR1, SYM1, SEC28, PAU19, BEM2, CKS1, YET1, ATP18, ICT1, PAU13, AIM17, RPL13B,
PDH1, TPO2, SAG1, FTR1, AIM19, HOR7, FRT1, FAB1, MRP21, RAD23, HMRA1, BIO3, HXT4, ALO1, CRS5, TPK2, RPS11B, NSE4, COX13, MET10, TY1B-LR1, LST4, LOT6, HRK1, ATP4,
PSK1, RIM20, HIF1, PFK27, NCL1, NCP1, PNC1, PIN2, RDI1, CYT1, SFC1, PIC2, TIF6, PDC1, MDH2, ATP15, NUC1, MTC5, UGA1, TRA1, SFB2, PAH1, IES6, FOL1, TIM23,
BUL1, TRM2, URA1, LPX1, YEH1, ADY3, FMP27, COX8, SRL3, COS8, RGI1, RPS27B, HHF1, DOG1, ALD4, VPS55, TOS4, PUB1, PST1, PTK1, TMA10, MAL31, ADY4, NCE103, BPH1,
IDP2, IMA2, HTB1, KIN1, SSN3, OAC1, ECM27, YRF1-1, HXK1, BDF1, MGM101, PRM8, DDR2, NRG1, MCT1, CPR1, CLB3, VMA6, NDI1, BMS1, RSM28, LAM1, REG2, SUC2, NCR1,
SLT2, DIT2, MST28, MPH2, YRF1-6, ROM1, NGL3, MRPS18, SMB1, PLB1, SUI2, TEL1, ALG12, FRE2, POR1, MSS1, COX7, CMK2, SPI1, ATC1, TPS1, GSC2, ATH1, PGS1, FRE8,
PGM2, RCN2, STO1, OXA1, STE13, RTC1, MRPS17, RPL24B, SOL4, YHB1, GPP2, IGD1, TOA1, ROT1, GRX2, YOP1, SOR2, PAU4, IRC8, PDC5, WHI2, TFS1, NET1, IZH3, MSN4,
UBP7, SIL1, YPT11, RTC3, ENT5, AXL1, GLC3, HER1, GCD10, GAS2, GIC2, MOH1, MBA1, AIF1, YRF1-4, ENO2, ROM2, TOR2, SDH3, IRC10, POX1, BRR2, PDR15, STP3, ATP19,
YPK2, UBI4, PAU3, CIT3, ARO1, SST2, IME2, TAO3, DEF1, RPL15B, GUP2, UBP2, RPL20A, DBP6, COS10, ULI1, OPT2, HSH49, ENT4, FAA4, PHO90, CRP1, GAD1, PEX6, RPN11,
CAT2, BAR1, MRPL31, RPL18A, RPL33B, EEB1, AGE2, HIR2, GSY1, MIX23, AAD16, COX23, GLK1, IRC20, UBP15, PDC2, ADH6, FAF1, EMG1, COS1, SEN54, LSC2, POP1, ILV5, ATF1,
ATP22, ENB1, PGK1, GRE2, ZEO1, STP4, TAH11, HAP4, SGA1, RCL1, SEC9, RXT3, GCD2, VID22, CYC1, CPA1, MAM33, TMT1, QCR9, RIP1, FBA1, PAU18, THI22, FRE4, BXI1,
HSP30, TDH1, ARR3, ASP3-3, SUT2, DBF2, ADI1, ALD2, CDC5, ASP3-1, SEC3, SNQ2, ACH1, MRP7, FBP1, GPB2, CRZ1, CIT1, PEX4, GAL2, YGP1, CWP1, DIN7, SED1, TPS2,
DON1, MET14, DSE4, GDB1, COX5A, RPS22A, PAU10, FIT1, SFG1, YET2, SAM1, VPS1, URA3, LCB2, SCO1, YET3, PEP4, YRF1-7, ATP2, MYO4, RLP24, TOR1, TPM2, NMD4, RRP5,
ADR1, ORM2, MKK1, CSR1, PCK1, ARG81, RTS3, RPS16B, ORC5, PDR10, GLT1, CYR1, RPL42B, PTC4, GSY2, SPC98, ARE2, MIC19, SIT4, YRF1-3, UIP3, GPX1, DXO1, AAD15, TRS120,
MCH4, RPS18B, DRS1, TIM11, ULS1, MSR1, ALD3, RSE1, CTT1, TPO4, DSE2, HXT13, SDH5, ATP16, SWI1, MSN1, RRT8, MRPL15, NUP170, YDC1, PMA2, SIP3, CDC39, CDC25, HSP104,
PMP2, PPH21, POM33, ALD5, GPG1, NOC3, ABM1, SAM2, SVF1, RPL37B, KTR2, IRA1, PPH3, DIA1, MRPS28, CHS1, RPA14, PMP3, SNZ1, RPS26B, BDH2, BUD23, QRI5, ECM3, MMS22,
ATP14, RDS1, TDA9, GOR1, ADA2, OM14, HXT11, DMA2, NDJ1, DSK2, COA1, FMP10, PAU11, GYP7, ECI1, SDH4, RPI1, FET3, QCR10, THI21, KRE29, CKB2, SLS1, ISF1, PMR1,
MFA1, COS6, SSE2, RNH202, ATM1, NUP42, PSR2, OSH3, YRO2, HXT7, RPP2A, ALY2, CLN1, PAU14, PAU6
